PFOCR Pathways 2023
Organism: Homo sapiens
Source: Enrichr
Each entry lists genes read from a pathway figure of a published paper.

PMC3724785 F7: GSK3B, APC, CDH1, LRP6, KREMEN2, KREMEN1, LRP5, DKK1
PMC3632609 F1: AFMID, QPRT, KYNU, ACMSD, KMO, IDO2
PMC3632644 F2: SHH, MMP2, NANOG, MMP9, GLI1, CD24
PMC3633488 F3: EGF, MYCN, MYC, LRP6, LRP5, CIP2A, PDK1
PMC3633528 F1: TGFB1, EGF, JUN, EBP, CDK4, CDK2, TGFA, HBEGF
PMC4389797 F7: SMAD3, SMAD2, SMAD4, STAT3, BAX, LIF
PMC3634610 F2: SYK, CARD9, BCL10, NLRP3, PLCG2, RELB, MALT1
PMC3634910 F1: RHEB, TBC1D7, NF1, PTEN, TSC2, TSC1, GRB2, PDK1
PMC3634910 F2: RHEB, TBC1D7, TSC2, TSC1, MTOR
PMC3635536 F5: EGF, SRF, DISC1, GRB2, MTOR, SOS1
PMC3635988 F12: MYD88, IRAK1, IRF7, IFNAR1, IFNAR2
PMC3636752 F1: WEE1, CDK7, CDK4, CDK2, CDK1, MYT1
PMC3636761 F1: GSK3B, BAD, PTEN, TSC2, TSC1, PDK1
PMC3636885 F8: EGR1, EGF, GSK3B, STAT3, PDK1, EGFR, PDK2
PMC3637405 F2: USP7, USP10, USP4, USP42, USP29, OTUB1, MDM2
PMC5014572 F3: NPS, EPO, MRGPRX2, ORAI2, MRGPRB1, ORAI1, MBP
PMC5226613 F1: FGF7, BNIP3, TSC2, MTOR, FGFR2, ATG12
PMC3638243 F8: CEBPB, ABCA1, PLG, CD36, CD68
PMC3638621 F11: AR, GAMT, ARG2, NAGS, OTC
PMC3639415 F8: AR, FOXA1, MAX, TCF7L2, MYC
PMC6754810 F1: TGFB1, FOXC1, APC, VEGFC, ATG7, SENP1
PMC7676208 F7: COLEC12, MPO, IL18, TLR4, C3
PMC3640296 F2: CXCR4, STAT3, ILK, CD44, HK2
PMC3640296 F3: CXCR4, STAT3, ILK, IGF1, MTOR
PMC3640439 F1: MYD88, MAVS, IRF3, TLR8, TLR7, TLR3
PMC8001214 F3: TPR, WNT3A, WNT5A, LRP6, LRP5, ROR2
PMC3640986 F2: TIA1, IRS1, IRS2, E2F1, MIF, IGF1, IGF1R
PMC3641131 F6: IRS1, MPC1, IRS2, MPC2, IGF1, TSC2, TSC1, MTOR
PMC3642156 F1: SOCS1, STAT2, TRAF6, IRAK1, TLR7, TYK2
PMC3642686 F4: XBP1, IRF5, IRF3, TRAF2, IRF7, ATF4
PMC3643422 F1: AR, STAR, PGR, ESR2, COMT, SHBG
PMC4394621 F7: TRADD, PTEN, TRAF2, GRB2, ELK1, MTOR, EGFR
PMC2886982 F3: LPL, FAS, TNF, CIDEA, MAP4K4
PMC3055988 F2: KCND2, SCN10A, STAT3, TRPV1, KCNK2
PMC3646329 F2: PTEN, TSC2, TSC1, BRAF, KRAS, EGFR
PMC3646763 F7: EGR1, TCOF1, WNT5B, CNBP, NDRG1, SMARCA5
PMC5710859 F1: JAG1, GSK3B, APC, FAP, CTNNB1, CCN5, HES1, TCF4
PMC6852217 F1: CYP27A1, CYP27B1, VDR, CYP24A1, CYP2R1
PMC7404143 F3: SMAD3, NRP2, SMAD2, RRAS, ANGPTL4, TGFBR1
PMC3648641 F1: SMAD4, TMPRSS6, TFR2, HFE, BMP6
